Organism: Homo sapiens
Source: Harmonizome dataset InterPro Predicted Protein Domain Annotations
Set type: protein domain
Association: protein-protein domain associations by sequence similarity to domain signatures
Measurement: association by computational motif search

Genes (90):
AIRE ASH1L BAZ1A BAZ1B BAZ2A BAZ2B BPTF BRD1 BRPF1 BRPF3 CHD3 CHD4 CHD5 CXXC1 DIDO1 DPF1 DPF2 DPF3 FBXL19 G2E3 ING1 ING2 ING3 ING4 ING5
INTS12 JADE1 JADE2 JADE3 KAT6A KAT6B KDM2A KDM2B KDM4A KDM4B KDM4C KDM5A KDM5B KDM5C KDM5D KDM7A KMT2A KMT2B KMT2C KMT2D KMT2E MLLT10 MLLT6 MTF2 NSD1
NSD2 NSD3 PHF1 PHF10 PHF11 PHF12 PHF13 PHF14 PHF19 PHF2 PHF20 PHF20L1 PHF21A PHF21B PHF23 PHF3 PHF6 PHF7 PHF8 PHRF1 PYGO1 PYGO2 RAI1 RSF1 SHPRH
SP110 SP140 SP140L TAF3 TCF19 TCF20 TRIM24 TRIM28 TRIM33 TRIM66 UBR7 UHRF1 UHRF2 ZMYND11 ZMYND8

Set: Zinc finger, PHD-type
Link: https://www.ebi.ac.uk/interpro/entry/IPR001965
